Hoarse cry
Homo sapiens, DisGeNET, all sources

UMLS: C2678303
Class: Finding

Score 0.1 to 0.3 (7):
- ASAH1 (N-acylsphingosine amidohydrolase 1)
- LAMA3 (laminin subunit alpha 3)
- TSHB (thyroid stimulating hormone subunit beta)
- TSHR (thyroid stimulating hormone receptor)
- PAX8 (paired box 8)
- SPECC1L (sperm antigen with calponin homology and coiled-coil domains 1 like)
- PIGN (phosphatidylinositol glycan anchor biosynthesis class N)
